# INTS3 (integrator complex subunit 3) (part 1 of 2)

Organism: Homo sapiens
Source: TFLink, small- and large-scale evidence

Targets (5399):
DLL4, ALKBH6, XPO5, GLUL, PMP22, PPM1B, ANO10, CDKN1C, RNASEK-C17orf49, FNIP1, EXTL2, NHLRC4, RPS13, CCDC190, VEZF1, GPN1, CEP135, ARFIP2, UNC50, STAG1, DCTN4, TKT, KLHL27, PYCR2, SSR2,
TLCD4, CCDC85C, HNRNPU, LRRN2, NEDD4L, SLC2A4RG, ATL3, YOD1, RNH1, BMF, CTPS2, LRFN4, CCDC25, RFXANK, BCAP29, SNX3, HARS2, IKBIP, IFNAR1, SLC35F2, MACROH2A1, PPIP5K2, UBN1, IAH1, CHTF8,
HK2, AGPS, EIF4A1, DNAJB1, DEPDC7, TET2, PTRH2, BORCS7, DENND4A, IGBP1, LRRC20, NUF2, DDX27, EPHX1, CRTC1, MAST4, FSD1, SLC2A11, NUP42, DPAGT1, DENND5A, AP4M1, NR1H3, GOLT1B, SGO1,
NCKAP5L, DEAF1, POLR2H, RABGGTB, MORF4L2, RNF144B, ALDH3A1, EEF1AKMT4-ECE2, SIX4, SPRED3, DNAJC6, TSC22D4, CD72, KLHL12, RNF20, TOP1MT, ASH2L, LRRK1, MEIS1, MIEF2, TMEM263, DDX3X, PLK2, EPC2, GSTK1,
VMP1, KCTD20, CENPV, MYCBP2, BCS1L, NBN, DHX38, SPICE1, SLC12A2, EIF3D, AIMP2, RBMS1, DDX24, TBC1D4, EDEM3, FOSB, TAF4, DBF4, FIZ1, HACL1, CRLS1, VCPKMT, JMJD6, ZCCHC8, SYT17,
GEMIN8, ARID1B, PEX11B, FCSK, PKP3, COMTD1, RIMKLB, IFT122, ATG4C, CISH, ZDHHC6, FAM241A, CPT1C, PDCD6, ABHD3, XPOT, COMMD2, PLEKHA8, FNDC3B, CCDC134, PLCL2, CIAO3, H2AC20, FOXL1, XIAP,
ARL2-SNX15, ZNF2, CTPS1, HELZ, WDR5, ARF5, JADE1, TCFL5, CHAF1B, CDC42BPA, SIPA1L3, AZIN2, HSD11B1L, AFF4, SART3, ECT2, NXT2, SNX19, JUND, EXPH5, FRS2, GOLGA1, QSOX2, TTC13, HELQ,
RPL39L, RPL35A, MMADHC, ACLY, EIF2A, LAP3, CHMP3, GABRE, ENY2, TJAP1, SLC37A1, CCDC71, DRC10, ACAD8, CES3, MDH1B, ATF4, PA2G4, TARS1, CDK5RAP3, SIRAL1, NFATC1, ZNF30, RANBP17, FAM174B,
UBTD2, AFMID, COQ3, SETD5, PCIF1, ARL4A, NEU3, PDSS1, EIF5B, CLIP1, PRKCI, ARHGEF2, UIMC1, TCP11L1, PPP2R1B, COG1, RAD54L, KANTR, PHTF2, MTIF3, RRN3, ZNF443, AGMAT, LYRM7, C6orf62,
H2BC13, VCPIP1, CDC37L1, COL13A1, RASA1, CERT1, CD83, CEP57L1, VAPB, CUL5, PGAP3, TGFBR2, INTS10, FAM174C, DCUN1D1, ZFAND5, ACP1, IGF2R, RPL15, CBLL1, CNTROB, HDAC5, NRBP2, PTP4A1, ADGRD1,
RHOG, DGCR6L, CENPO, DSTYK, SF3B1, APEX1, MR1, SF3B2, SNX6, LAMB2, UBE3B, D2HGDH, PHKG2, HOMEZ, RPL35, ZBED4, TEC, HSD17B6, ZNF587B, RPS24, PTPDC1, STRAP, TTLL12, KPNA3, SOX18,
SFXN2, SEPHS2, GALT, SLC39A13, ZNF318, SLC25A14, IKZF5, CREBL2, HAX1, ANKS1B, THAP12, HMGXB4, IFITM3, RALGDS, DOP1B, RTL8C, GCH1, KCNAB2, SNRPA, ATMIN, DSC2, POM121, RALY, TADA3, SPR,
NIPA1, OTUD1, CRYZL1, DNAJC11, GCFC2, WIPI2, EXOC2, TWF1, FANK1, LRP10, SERPINB1, ZNF704, DIAPH3, LARS2, GINM1, TUBGCP3, H1-10, BCL2, TKFC, NUTF2, BLOC1S6, SLC7A11, PPIL2, DNAJC4, DAP3,
ADAM15, KCNQ2, TMPO, TMPPE, UGGT1, MED17, CDK8, TRAPPC1, SNAI2, RPUSD3, RUFY3, MARS1, EIF1B, MYD88, RCE1, TBC1D2, ST3GAL2, ZNF584, OTOP2, PRDX2, YAF2, SYP, XRCC2, FBXL13, TRIM36,
CHD1, MTMR1, MGAT4B, TBL1X, GNA13, PNPLA8, COX11, GRPEL2, MID1, DUSP10, RIDA, CDIPT, GCAT, FBXO28, TCAF1, MID1IP1, PECR, TIPARP, ITSN1, NOTUM, CEP295, CENPA, CCDC86, MBP, COPS2,
PPP1R13L, GCN1, ZFC3H1, RANBP6, TRIM65, GLYR1, EEF1AKMT4, TMX1, CDKN2A, ZNF223, POLR2C, CEP95, IGFBP6, YAE1, KCTD13, PAFAH1B1, FAU, POGK, PDE7B, UBTD1, KLHDC4, TMEM258, TMBIM6, PRCC, GNL2,
C15orf61, GFOD1, TPT1, PIK3R4, EEF1A1, BCKDHB, KIF23, CLIC3, CNNM4, KRT18, CHCHD1, RFX1, YWHAQ, YPEL3, IRS2, MRPS14, FMO5, MYPOP, DDX41, PGAM1, DNAJC25, PPFIBP2, C9orf85, RARG, CES2,
ATRAID, C19orf25, CDC42SE1, BET1L, KAT6A, ARGLU1, ZNF860, USP53, RPS26, MGA, NUP58, DDX5, RASD1, USP25, ISG20L2, KCTD11, SLC15A4, EIF5A, LPCAT3, BTAF1, ZNF592, NKIRAS2, SLC2A1, PGPEP1, AK1,
SLC26A2, SYBU, IPO8, TCERG1, TRIP11, NUP205, LRRC1, ERCC6L2, ADCY3, ZNF362, WDFY2, KCTD2, HIPK3, NSMCE2, KLHDC1, HCFC2, PNRC1, SLC35A5, NUPR1, CLUL1, CASC3, FYCO1, SUPT3H, DNAJC8, FAM81A,
VLDLR, SLC25A33, UQCC1, RRP8, RBM4B, NUP85, CDCA3, SUCO, DCAF7, MPP1, PIGX, MRM1, UGT8, WDR43, KIF27, TRIM39, KLLN, TDP2, MTREX, DYNLT1, ESD, FSD1L, NOP10, POLI, RPS27,
ARF3, CIZ1, PRR5L, COLEC11, RPL14, SMC6, ISOC2, METTL21A, PET100, PRPF40A, MST1R, DDI2, PPP6C, PPIL6, SERBP1, IMPA2, ZFHX3, TRNT1, MTMR2, COL4A3, MRNIP, LY6E, KIF9, HENMT1, FAM110A,
PICK1, FAM151B, RDH14, NOL7, FXR1, METTL6, ZNF276, FERRY3, RPS6KB2, ORMDL2, PTPN2, HMGB1, NDFIP2, RNF2, DNAAF1, QTMAN, NRM, SYNJ1, ANKRD13C-DT, MEOX1, PRC1, GLI4, ZFAND1, NFE2, NEK9,
ZNF740, CNOT10, ARHGAP17, HUWE1, NDUFS3, TACR1, PMPCB, CAPZA2, HSPA1L, ARHGEF1, RGMB, GNAS, NFXL1, CEP89, FOXRED2, PIGL, PBX2, PAXX, OTUD6B, SNAP23, SLC16A5, CTBP2, UBQLN2, JARID2, PRDX6,
TBX3, ARPC4-TTLL3, KLHL21, USP18, SVBP, RAB4B, BCL2L2, IPMK, CDKN2D, CSTF1, COMMD10, CEP43, IFT52, PAX6, ETS1, GMDS, OSER1, ATF6B, EPG5, PLRG1, ISOC1, SLC25A35, ATPSCKMT, CAPZA1, ACTA2,
LAMC1, MED1, ERAL1, GNPAT, OPA3, NCOA1, C2orf15, CUTC, PIK3IP1, ZFYVE27, NXNL2, NOD1, SHPK, PATL1, MOB4, TBL3, BFAR, STRBP, SLC3A2, DCUN1D3, TTC39B, STOM, C2CD3, OFD1, CADM4,
LZTFL1, EFHB, ZNF692, PTK2B, SF3B4, ANKRD36C, DCLRE1B, RETREG3, RABEPK, EIF4E, FAM120A, ICAM5, ERBB3, ANKRD33B, XRCC4, ZNF10, P4HA2, GIGYF2, KLF14, HEATR6, HIGD2B, PC, EXOC6B, GNE, EDEM1,
CSNK1G2, ZSCAN21, KCTD3, ZNF35, TP53BP2, SMIM13, STARD5, EIF4EBP2, GAA, ZNF414, TRAF6, ATAD2, ZNF644, PSPH, FDPS, TMEM205, MYO6, AVPI1, VANGL1, TJP2, SLPI, H2BC15, PRIM2, NOP56, UPF1,
FARSB, DNMT1, CALM1, PSMC5, KIFC3, MNX1, GTF2H3, CAP1, TM2D3, LIPT2, SHC4, TCAIM, WWP1, JDP2, PON1, SLC36A4, ZFYVE19, MED29, ANKH, SBK1, KATNB1, PTEN, VMA22, NAA35, BRCC3,
GATA2, NUTM1, CCNT2, ZNF444, SP4, POU2F1, TIAL1, CAPS2, EIF4A2, TXNDC12, CDC16, CNPPD1, PPM1K, FAM177A1, ZNF460, NKPD1, TGDS, CLCN2, ZNF566, SYPL2, CD63, UBXN11, ARHGEF17, ITPKB, FAM3A,
SLF1, NAA16, DCBLD1, POLR3D, F12, CSTF2, BORCS5, AP1S2, ABHD12, EIF4A3, ING5, IMPA1, HOXC13, SFT2D3, SUMO2, INPP5K, DOHH, LNPEP, HNRNPA1, DBNL, MAN1B1, THAP4, EIF2B2, MTUS1, CCNYL1,
ATN1, NRIP1, ATF2, CLASP1, FAAP100, ZNF622, HSDL1, OSGEP, NLK, ZNF775, ITCH, POLR3G, PVR, HMGB3, IFT80, FBXO30, LTV1, ZNF24, CDC73, H2AZ2, OARD1, HECTD2, PDE3A, LCOR, EGLN2,
CHD9, ZNF16, TTI2, PODXL, KIF5B, AKAP3, PYCR1, SLC44A2, CYP1B1, HARS1, COMMD4, ENDOV, ZNF282, CTBS, OTULIN, ZKSCAN2, ACAD10, CBLB, PPWD1, PIGK, HAPSTR1, COA6, CLK4, PPP1CB, MED7,
ZP3, LARS1, ZNF385A, ETS2, TNFRSF10D, IER2, DHRSX, EDC3, EXTL3, LIMA1, PTGR1, DNAJC9, SMNDC1, ADGRF3, GTF3C6, AASDH, TBCC, C8orf44, GDPGP1, NMRK1, TASOR, C2orf42, PRKAA2, RSPH3, NPC1,
ZBTB14, CTSC, GNG5, RNF217, TMEM229B, PRKAG1, FRAT1, HTATIP2, DUSP19, CYCS, RBM12B, MRPS28, ARID4A, FDXACB1, VPS13A, HSPB8, UBA6, EIF2D, YME1L1, C1S, MDM2, TAX1BP3, ZKSCAN3, TTC19, CLIP2,
PLEKHB2, POLR2M, SAC3D1, IRX3, MED24, NKAIN1, CSAD, POLR3GL, ATP5PF, EIF2AK3, NDUFV2, DENND4B, FGFR1, SNAI3, ZNF548, UBE2V1, PFKM, ZNF687, COQ10B, ETAA1, ZFP69B, SLC1A5, ODF2L, TAGLN2, CPSF4,
PDCD4, ZNF484, SPRY4, NET1, RBM39, MED8, SRPK1, TEX2, EFNA3, STARD10, CALM2, PMF1, SLC35C1, NAE1, MRPS12, DALRD3, PDHB, SMCO4, KIF20A, RAP2B, SOS2, CLCF1, CAVIN3, EBAG9, SRSF11,
THTPA, MCMBP, SEC24A, MRPL21, PHF14, LSM5, TES, EXOSC8, UGGT2, GGA3, PAF1, P4HB, SLBP, RAPGEF2, MAF1, RACK1, USP28, SRSF2, UBE2D4, ACYP2, PSMB9, ASB8, LDHA, LDB3, TP53RK,
CAVIN1, NAA50, RPS6KB1, SON, RFWD3, GPR176, STX5, COPZ1, FEM1B, SCAF1, TREX1, DBNDD2, CCDC174, SH3GLB1, MAT2A, CDV3, TCEAL4, ZDHHC5, TUSC2, TMEM92, TIMM17B, TYW1B, MECP2, TXNDC11, MATCAP2,
PSMD8, NENF, MRM2, SNAI1, MEIG1, WDR11, DNAJB5, RINT1, FBXL5, SYS1-DBNDD2, KCNG3, PPP1R12A, PITPNB, CHMP1A, XPC, UCHL3, HPRT1, ZNF823, SCAPER, CD164, CTR9, MARK4, PPHLN1, STX8, CHCHD2,
FSAF1, PRMT6, TPR, CYP51A1, SMG8, PRDX4, WASHC2A, SH2D2A, SLC7A7, TRIM34, INPP5J, CRLF1, HNRNPR, RUSC1, ERCC5, GLI3, SMARCD2, TTC23, SERTAD2, ASB3, FBXO5, GALM, RBX1, ROCK1, COQ8A,
NFIA, CDC23, SUSD6, ZNF121, PMS1, COPG1, RHOF, WNT2B, TCEA2, ROR1, RBM7, DR1, SREK1, RIC1, STX1B, PHACTR4, SOCS4, PPCDC, C4orf33, SLC35B3, LIFR, BMERB1, TIGAR, TIPRL, PANK1,
RCHY1, PCED1B, HOMER1, EIF4H, EIF3I, PANK2, PCF11, ARL15, C22orf46P, POLR2G, ARID5A, AOPEP, UBE2L5, RBFOX2, TAF1D, ADA, MND1, ZBTB9, MICU1, NPRL2, LYRM1, NBPF19, GRIPAP1, H2AC11, SF3B3,
ZC3H15, UBE4B, DUSP28, TMEM250, TTK, STT3B, UXS1, MRPL15, ZBED5, ATXN7L1, MAGT1, EPRS1, CFAP298-TCP10L, MITF, CMC4, SCFD2, SLC25A40, INTS12, PIGF, SDCBP, AFF1, STX16-NPEPL1, FBXL18, PIGM, EIF3G,
AFG2A, ZC3H8, PPP2R2A, PJVK, BLCAP, KDM2A, TMEM187, DIP2B, OASL, UQCR10, DLGAP5, HES6, STK17B, TACC3, RECQL, MAD2L1BP, COQ4, ITPRIPL2, PHPT1, SACK1G, UBE2G2, TRIM6-TRIM34, TBC1D17, FBXL7, COX4I1,
RXYLT1, KBTBD6, TK1, SLC38A2, BICRA, ADAMTS1, RPLP1, RNF207, IBTK, ACBD4, ITGB5, OSBPL9, KIAA0825, PALMD, TOX4, RBMXL1, PCID2, ARHGEF37, KIAA0040, PRPF31, MAP3K11, MMD, AMPD2, NDUFAF3, PHRF1,
STXBP4, GNPDA1, CYP20A1, CD55, BATF3, H2AC7, CCDC93, LSM12, SUZ12, CD58, SLC16A1, TAF9, SHMT1, ARMC7, FAM220A, SLC6A13, GOLIM4, PLAUR, CEP170, SLC16A6, TECR, COA3, CLP1, ATP1A3, WDR82,
VMA21, ZNF148, CEP290, LYSMD4, CTNNA1, ALDH1A3, OBSL1, ZMYM6, ANKRD36B, TMEM69, SRRM1, ADAR, RAG1, ACADM, MBIP, MAPK1IP1L, SRSF5, NSD3, EVA1C, RPN1, SLC35F5, CLPTM1, TMED2, CXXC4, MAZ,
SESN1, SEMA4F, VSIG10, PRKAG2, ARL14EP, DOCK7, CCNO, EEF1E1-BLOC1S5, IFT70B, PMM1, NDUFA9, SIRT1, FAM204A, ZMIZ2, TMX2, RGS16, PLPBP, MVK, SAE1, ATP5MF, CLASP2, FANCG, LRP11, UBXN2A, TERF2IP,
LYSMD2, TNPO2, PATJ, SLC48A1, ZNF768, MKS1, PRRC2C, SRRM5, RBBP4, DDX17, API5, TMEM43, GSTCD, UCKL1, MRPL3, DPH6, ST6GALNAC6, NMRAL1, NELFB, SLC22A4, ATL2, DNMT3A, RALBP1, ATP2B1, OXA1L,
B3GALT6, PSMC2, SNRNP25, RHOB, IMP4, DDX56, FUBP1, FBXW7, RPL4, TUBA1C, TSPYL2, ERP29, HOOK2, ZNF304, TMEM38A, PSMB5, APBB3, SLC31A2, RLIM, TPST2, BRMS1, TRMO, BBLN, TMEM254, CRKL,
USP8, PEAK1, NUP54, COQ8B, KLHL17, LETM1, HLCS, ITGB1, FASTK, SPEG, EEF1G, SLC2A3, DNAJC24, VPS33A, PBRM1, CTNNBL1, SMIM19, ANKRD16, RHBDD3, PRIM1, DBR1, PELO, TOX2, RPL23, BAZ1A,
LASP1, DDX60L, EHBP1, VCL, LTBP4, PARP1, GCLM, ULK1, SNTA1, MAP3K7, SLC35E1, SCAMP3, ALDH9A1, ZNHIT6, MRFAP1, SEC23A, TYSND1, FNBP1L, NUDT13, PASK, TUBA1A, MEF2B, ATP5MF-PTCD1, RAVER1, ATP13A2,
RAB1A, CTNNBIP1, DMTF1, AARS1, GALK1, NFKBID, NUP50, FOXO4, ZNF425, HPS5, TM4SF19, EIF4B, MSL3, EML6, E2F3, ARPC4, STK40, DCAF4, CDKAL1, TTC38, CUL3, ZFP64, AP4S1, MBNL3, COMMD1,
LURAP1L, PGM2L1, MAP4, C6orf47, COPS7A, PALS1, FAM156A, TMEM253, CEPT1, RASD2, AZI2, INO80, ZBTB7C, BRIX1, UNC119B, ZNF574, CXCR4, ZNF319, TAF13, SBSPON, E2F6, EIF3L, NKTR, KIF2C, METTL22,
PIK3C2A, ZNF780B, PRKDC, RIOK2, NIT1, PEX13, CSTPP1, MCFD2, ATF7, SPCS2, OPLAH, LAGE3, CCNA2, SNX1, POGLUT1, SLC25A37, RRP1, PDIA4, THRA, SLTM, BBS1, GOLGB1, BBX, ARVCF, ATF5,
RCAN1, RFC3, RYK, COXFA4, FARS2, INTS5, MMS19, BSG, LEKR1, QSER1, HSPA14, C1D, PAIP2, MOSPD3, NFIX, FAM161A, ACTN1, FAM199X, RNF10, TRIM41, CDK1, GYS1, MAP3K9, ILF3, CYP1A1,
SLC38A7, EIF1AX, SYDE2, ARHGEF39, DDB1, THBS3, EIF2B1, PHC1, PAAF1, ARSG, MAT2B, NAPRT, EZH1, OGDH, TXN, SYDE1, PLA2G4B, PBLD, RPAP1, CYSTM1, SLC25A42, SQOR, MADD, ZNF76, MYL12B,
USP32, PIGQ, DDIT4, FBLN1, CDC6, DNAJB4, SLC19A2, HAT1, TUT4, EZR, CHMP1B, ACBD3, SNRPG, MSMO1, CACYBP, SEC16A, LRRC8D, TEAD1, SEC61B, FSCN2, CCDC66, SEC23B, IP6K2, PCDH1, TBC1D15,
TMEM35B, NAIF1, CENATAC, SBNO1, MAPKAPK3, MOSPD2, STUB1, YWHAZ, STK4, CALCOCO2, SOCS2, C18orf54, LZIC, EPS8, SREK1IP1, TMTC3, NEK4, TDRD9, PYGL, ZNF770, SLC4A7, ATP6V0D1, ZFP36L2, HARBI1, NMT1,
PHLDB2, RPLP2, TINF2, PUM2, BRD8, LDB1, TRIM28, MMACHC, STRADB, DCBLD2, MET, PYM1, HSCB, HSP90AB1, SPRTN, TLN1, MFF, RC3H1, TEAD4, ITGB1BP1, NUDCD3, LAPTM4B, PACC1, SLC30A6, SLC39A6,
EFCAB7, LAMB1, KLHDC2, UBB, STX10, STYX, SPSB2, C19orf12, RSRP1, IRAK1, ZFAND2A, ZNF48, CAV2, MED11, LANCL2, SPPL3, ZNF565, ALKBH5, FBXL6, CRTC2, TMEM237, XAB2, CENPN, ALG1, FAABTP,
NT5C3A, RAB40B, TMEM268, SIRT5, SEC23IP, RICTOR, ESYT1, STX12, MARF1, COX5B, PDLIM7, TXNL4B, RPL10, CEP192, WDR45B, ATG5, BMP6, PLAG1, PPT1, CISD1, CAMKK1, ACBD5, BBS4, MXRA7, PSMD2,
PTK6, EOGT, TYK2, TAF9B, EFR3B, LBHD1, ANKRD36, FANCM, ZC3H6, MRPL51, NFKB2, NUP214, PTCD3, ARK2N, PHF23, XPA, SLC25A25, MLST8, TTLL9, TUT1, AP2A1, DERPC, DNAI4, PGBD4, PWP1,
DUSP1, ZNF891, SHROOM3, FKBP15, ZNF497, CDC27, SAT2, MSH2, ICAM3, XPO1, MED21, PLEKHF2, PDPK1, ZPR1, CLSPN, SNU13, ANKRD39, NUMA1, CCN2, CREB3L2, NDUFS6, SFSWAP, TSC22D3, LRRC28, INTS13,
ADM, PDHA1, DRC9, SLC35A4, PLOD1, ZKSCAN8, TIMM44, NPTN, AKT1S1, CREB3L4, MKLN1, NREP, ERLEC1, METTL17, ALKBH4, GRN, INTS4, TRIM27, P4HA1, GSE1, SEPTIN2, AP1G2, SMURF1, KLF5, CC2D1A,
VPS9D1, ZKSCAN5, KIF2A, HCFC1, ZNF79, PSMD14, RPL36A, METTL8, HNRNPM, TTC8, INSR, RMP64, GET1, TMEM164, PCSK9, CTDSP2, MDC1, MATCAP1, ALG3, SYS1, ZSCAN9, RNF115, STK35, SND1, MCCC2,
BANF1, NEK7, SMARCC2, WDSUB1, PDCD10, TK2, SRP72, SIPA1, SS18, PTDSS2, RBBP6, ESCO2, ZNF81, TSLIG3C, KRT8, SETD3, MSANTD3, RBM27, DHDDS, RALGAPB, NCAPD2, DAAM1, FHIP1A, ZNF219, LPIN2,
YIPF2, PLPP2, TP53TG5, IMMT, FYN, GORASP1, NCBP1, CARNMT1, SUPT4H1, RASIP1, MARCHF3, EIF3F, COA7, LYN, SLC25A23, CENPK, PIP5K1B, PUM1, KLC2, ARHGAP1, CKLF, ANAPC11, CNST, PTBP3, DTD1,
C9orf78, ELF2, CRADD, RAB5B, PLA2G6, MRPS35, SLC35A2, BABAM1, SRGAP3, HINT3, BRD10, FNBP1, NUP88, FBH1, MID2, ZDHHC17, ZBTB35, ZC3H12A, NUAK2, PTCH1, AGGF1, FBXO22, IL23A, ZNF227, FOXL2NB,
MIS18BP1, MT2A, TSC22D1, ZMYND12, GPER1, TTC1, PPP1R15A, HDAC2, MYO1B, SUPT5H, ZMAT5, ZC3HAV1L, TOMM6, PTGES3, CHML, PPP2R5C, TIPIN, MGAT4A, LENG8, TRAPPC12, SLC1A3, PFKFB2, TEX14, CNOT9, SYMPK,
CDK2AP1, MKRN3, FAM168A, SPOPL, PNP, ZNF875, PCTP, CCDC38, JAZF1, MKRN1, WDR59, FANCB, RRM2B, FYRD1, LMO7, AATF, CENPL, TBC1D23, ABHD14A, ERV3-1, BCAT2, HHAT, TSPAN6, DOT1L, NICOL1,
ZNF707, C11orf65, MFSD11, ADSL, HSPE1-MOB4, ARHGAP45, MED28, TMCO1, GLE1, PGM1, YRDC, SERF2, KLHL8, PRSS56, HSD17B8, RAP1GDS1, RHNO1, GPX1, PRR13, HSPA6, VPS25, CDAN1, TMEM50B, APPL1, TAB1,
ASIC1, MALT1, TSLIG1, RPS28, ZFAND4, ZRANB2, ABCB7, HEXB, SKP1, EPDR1, SGK1, GUK1, OSTC, ELOA, IARS1, ANKRD34A, SGO2, RPA3, ZNF438, THRB, ZER1, ZNF343, KIRREL1, NCOA3, ZNF224,
LTBP3, CTDNEP1, PMM2, CAPN7, RND3, ITGA5, INSIG1, TTLL7, FLYWCH2, DUS4L, IRF2, SLC71A1, AP4B1, SASH1, TXNDC17, ZNF638, DZIP1L, TMEM38B, CDC7, ACO2, OSGIN2, SNX30, SLC25A1, EMG1, PAXBP1,
ZNF512, CPLANE1, ARPC1A, SLC33A1, MAPK1, REV1, RPL5, SPAG5, ZNF721, RPF1, S100A16, MSLN, ZNF782, ADPRM, ZFPM1, NPHP3, PFKP, CYBRD1, APRT, NDRG1, PREPL, MTTP, PCNA, UBE2N, G3BP2,
ACY1, CCN1, KANK2, RTL8B, SCLT1, TPP2, SELENOH, DNLZ, RAD17, ABCA7, MTCP1, NSMCE1, MIPOL1, WSB1, GTPBP2, LMLN, GAK, SMU1, ATR, BICRAL, NUB1, THADA, NPEPPS, IL12RB2, MYG1,
RPL34, GLYCTK, NCKAP1, RNF34, RASA2, WEE1, TRMT13, HYAL3, BLTP3B, BTF3L4, MIER1, GDI2, NOL12, CHCT1, CPOX, RPS14, EYA3, MRS2, PAGE1, BCAP31, CTU2, DHX35, ALMS1, TMED10, DDX19A,
SEMA3C, SYNGAP1, PTPA, CBX1, RPA1, PPP2CA, C5orf34, PKMYT1, NAB1, HELB, IFT38, CDS2, RPL24, EPAS1, CTTNBP2NL, CDC26, SHKBP1, BORCS8, SNAP47, DNAJC3, CEP350, SERAC1, LMNB2, ATP6V1G1, SMIM26,
SCNN1A, ATP5MG, JPH2, TFDP1, SYF2, DSTN, BTG3, RPL30, DHFR, WNK1, PCOLCE2, LRPAP1, GNL3, SLC26A11, SLC24A1, DNAJC27, METTL13, PARP6, HGSNAT, SAYSD1, BIRC3, ATXN7L2, CDC123, UBE3A, DYNLL1,
UCK2, RHBDL2, TSPAN12, TUBE1, IRF3, SGTB, ANXA4, SMIM7, AAAS, NETO2, MED6, LARP4, ABCB9, WDR20, KRIT1, CALM3, RXRA, SNRNP48, DCTPP1, PHF1, WHRN, NDUFB9, CCN3, NAMPT, EIF2B4,
TMEM167A, CYB5B, EFHC1, NECAP1, DHX15, ZCCHC17, STK26, NLGN2, ALDOA, POLR1G, ATP8B3, TMLHE, LHPP, PDE4D, IDNK, SMYD4, FMC1, ERGIC2, CDC42SE2, FLCN, HDAC11, CREM, NDUFAF1, FMR1, CHMP4A,
NBEAL2, RMDN1, FGGY, DHX16, BCL2L1, PTMA, SQSTM1, IRGQ, SAT1, HNRNPA2B1, KRT7, THAP7, ZMYM3, BCOR, SYVN1, ARPC5L, SGF29, GLT8D2, ZNRD2, STK36, BTBD3, SERTAD3, GRAMD1B, KCTD10, BIRC2,
NYAP1, QRICH1, VSIG8, DENND1B, SLC25A45, TINCR, DCPS, RAB2B, ZBTB26, LAMTOR5, FOXC1, PLCD1, ANGEL2, UACA, VTI1A, CACNA1G, SF3A1, RAB10, KRABD5, RCC1, GNB2, HIGD2A, NOCT, PSMB6, ABRAXAS2,
IL36R, HDHD2, SIRAL2, CCDC34, CALR, C12orf57, CANX, SRI, PARK7, PAIP1, UQCC4, SERTAD1, REX1BD, PCSK7, TM9SF4, CCDC51, SNX16, CEP19, TSTD2, CNBD2, PTDSS1, SLC25A13, ST7L, UBE2L3, PIGB,
C16orf86, MIA3, DCTN6, IPO9, RIF1, ACIN1, ARID3A, GOT1, CLCC1, POLM, RPL31, ANAPC5, DDRGK1, DMAP1, GOSR2, DNAJC14, BAZ2A, CHAC1, ZNF117, PABPC1, BROX, COX6C, CFAP36, ASAP1, ZNF75D,
RDH13, ARV1, KANSL1, TEDC2, RPL8, PIGS, PSMB3, RAB8B, EPB41L4B, TMED4, PSPC1, TMEM97, ATP6V0B, PTPN21, ZSCAN30, YIPF3, TERF1, RMI1, NPR1, TRIM52, MAGIX, TXNIP, MYSM1, CCDC136, TICAM2,
COX16, VPS8, JSRP1, EWSR1, BTK, RAB26, MECOM, TSPYL1, FHIP2B, TRIM29, RUNX1, TNRC6A, ATP10D, TMEM230, MTMR4, POFUT2, ACAA1, TMCC2, DISP1, TOR3A, FBXO7, MARCHF5, MRPS18C, NVL, HIP1,
UBR5, ANKRD13C, LIG3, ENDOG, EFCAB11, SNX2, G2E3, ZNF821, KLHL13, KXD1, AARSD1, RNF25, STAT1, MAPK6, SPINDOC, GCHFR, CDK5RAP1, GNA12, TRAK2, ATRX, DELE1, LAMTOR2, FGFRL1, SMG9, CYP3A43,
AARS2, GINS1, CTSF, WARS1, ITPA, LIMS1, SPG21, DEPP1, ATF7-NPFF, GCNT2, RBM15, PNRC2, RAD51AP1, HAGHL, ZMYM4, AGO3, CCDC33, ANKRD12, KLHL29, AGAP3, UBAP2, CCT6A, ANKRD10, OSBPL5, UNC13B,
MAK16, FARSA, GLRX3, MEPCE, TAF4B, MSH3, FAM162A, SLC30A7, ARL6IP1, ASAH2B, CCDC120, SH3TC2, DPYSL2, ACTR8, ZC3H14, UTP15, MRPL37, PLEKHM2, RBM33, B4GAT1, C19orf53, LCA5L, PEX12, UBA52, CRTAP,
KIDINS220, ZNF709, WNT10B, DGKA, DNAH2, PDE4A, MAP3K12, CDCA7L, KCTD1, PIP4K2A, TIMMDC1, KICS2, RAB23, PRR3, NAA30, PAPOLG, IPO7, POU6F1, S1PR5, GZF1, H4C1, L3MBTL1, FAM187A, DEPDC4, ARPC5,
UBE2D3, HOXA13, ACSL4, OIP5, HIRIP3, SHARPIN, MAPK8, GTSE1, CLPTM1L, PURA, CELF1, H2BC17, UBIAD1, TSLIG3B, RAP1B, ANKRD44, SLC25A36, PTPN9, TM9SF2, AK2, OTUD7B, RTEL1-TNFRSF6B, E2F7, OSGIN1, ATG13,
HMGA1, CCDC14, ELF4, UNKL, SELENOI, SLC33A2, CMTR1, AP1G1, NUP153, NANP, SEMA4B, MINDY2, INKA2, SELENOK, ALG5, MYOF, UQCRB, ARB2A, RAD51C, MARVELD1, OSMR, JMY, NXF1, ZNF816, CBLN3,
GPN3, PLP2, STK10, ETNK1, HAUS8, WDR74, BAIAP2, PLCXD1, HSPA8, FBXO45, COX7A2, TDP1, NT5DC1, TMEM41B, GNAI2, ZCWPW2, C1orf216, ACTR3, ZBTB8A, RPUSD2, AURKB, NGLY1, RPUSD4, EML4, NT5C,
UTP4, TRIM25, HMG20A, RBM22, GLS, CRAT, TLNRD1, TGS1, REPIN1, SAP30, KIF15, ZNF500, TAFAZZIN, DDX19B, COX18, TMEM9, GATA6, PGM2, PKD1L2, BUD23, PHF19, PDE3B, PDZD8, ZNF74, RAPGEF6,
PRPF39, CSNK1G1, RUVBL2, STYXL1, NCDN, C11orf98, YTHDF1, RPL21, SH3BGR, SRP14, BUB1, TOB1, DNAI7, CDKN2C, GPANK1, TNFAIP8, CCNL2, SLC20A1, PHF13, DYRK1A, ZNF580, WDR12, PRCP, NPAT, LEMD1,
ENOX1, RABL6, ZCCHC4, RWDD2B, HNRNPH3, ANAPC2, INTS3, TSN, SLC25A16, SPECC1L, ZNF785, SHPRH, RPAIN, C19orf44, THBS4, CDC42EP4, TRIM33, LCORL, CSRP1, ATP5MC1, CCDC88C, FAM193B, MXD3, TNPO3, C5orf15,
RABGEF1, FAM110C, SLC16A13, MROH1, PRXL2C, MAFG, ARHGAP19, METAP1D, CDK19, NOXA1, AVL9, TUT7, MAP3K10, CSNK2A2, TFPT, YBX1, BDNF, TRAIP, ZNF254, TCAP, PAFAH1B3, PPCS, IGSF3, SMARCE1, MDH1,
PYROXD1, MRPL16, CSNK2B, RCCD1, CCDC127, CYP24A1, TROAP, GPRC5A, GPAM, CNOT12, TENT4A, GGNBP2, SBF2, PSME2, RPP40, KLHL23, RNF122, TBCB, SDR39U1, KPNA4, ZYX, ZSCAN20, PYGB, RPL10A, ATP9A,
TTF2, NSRP1, RWDD3, RHOC, UBE2A, WDR45, ZNF428, SLC39A9, SET, LOC730098, DESI2, FXN, NIPA2, HES4, SRR, MDFIC, KRABD3, HNRNPC, RNF141, NAGA, PCNP, MYL11, ATXN7L3, CCNB1, GPX8,
CSRNP1, YBX3, TTC21A, ABCF3, TICRR, PSMD13, PDIA6, TEX261, GLCCI1, KIFC1, PCBD1, KHDC4, KYAT1, SCYL2, ZNF394, TLCD3B, USP36, ELL3, C14orf119, EBNA1BP2, URGCP, DNAJB11, ZBED11, DIPK1A, MN1,
AUP1, EXOC4, ARSA, TMEM222, HDAC7, ANKRD23, ZNF189, KIAA0319L, CUL9, CTDSPL2, SLC25A27, UMAD1, KITLG, MZT2B, BACE2, VPS26B, YARS2, LYPD3, IFT140, LSM8, CPNE3, TPGS1, ACTL6A, MTLN, SMIM29,
AP1M1, SLC39A3, TMEM175, NECTIN2, GLRX2, SEMA4C, PPP1R3E, PDZD11, MRPS16, HOXA5, LPCAT4, KAT5, SVEP1, LCMT2, TRAFD1, TUFT1, PHF8, APAF1, KCNJ2, C1orf52, MSANTD2, UPF3B, CRYZ, CEP85, MTA3,
UTP11, STX18, CYBA, NDUFA5, PHF21A, HNRNPK, GAPDH, ERC1, EIF2S3, RAB20, SLC5A6, TTC39C, MRPS30, RNF121, PNN, BCAR3, ZNF266, ZNG1E, SPATA2L, NXT1, IMP3, CERS4, CARS2, ANXA5, TUBB4B,
SRSF3, B4GALT5, RNPS1, BUD13, DMTN, NDUFA12, OPTN, CENPBD1P, CARF, CHIC2, NDUFA6, PDGFB, ALG2, LANCL1, PFAS, SCPEP1, FKBP14, TMEM33, SIK3, CYREN, FAM217B, PIK3R1, NPM3, METTL2B, RNFT1,
TMEM167B, CAPG, THAP10, CBX4, RLF, REXO4, RNPEP, RELL2, IQSEC2, PGAP4, PIKFYVE, UBE2B, PCGF5, STC2, CLK3, SLC66A3, FAM227B, FSTL3, LMBRD2, TMEM134, RBBP7, STAT2, TNRC6B, NUDCD2, DPP3,
TRAPPC2, MAP3K14, RTN4, PABIR3, PEA15, ATP5F1E, AK6, FBXW11, SWSAP1, DENND4C, ACTMAP, SPTAN1, EFTUD2, PDZD7, SMS, UBE2J2, TMA7, CSPP1, MPDZ, HMGN4, HOMER3, CCT5, MRPL10, IFI35, NEGR1,
TM7SF3, MAPDA, VPS37C, MZT2A, UBALD1, HNRNPL, CCDC61, MINDY3, PAN2, TEX30, NBR1, CCSAP, RUNDC1, SRF, MBLAC2, FIS1, KDM6B, YES1, ARF1, LRRC45, SF3B5, GPR21, MAP2K1, DRC8, DLX1
